# 20418243-SuppTable1a

Organism: Homo sapiens
Source: Harmonizome dataset GeneSigDB Published Gene Signatures
Set type: PubMedID
Association: gene-PubMedID associations by PubMedID of publication reporting gene signature
Measurement: association by data aggregation

Genes (327):
ACSL1, ACTR2, ADAM8, ADAM9, ADGRG3, AGFG1, AGO4, AGTPBP1, AKIRIN2, ALDH2, ALDOA, ALOX5, ALOX5AP, AMPD2, AP3S1, APAF1, APLP2, APOBEC3A, AQP9, ARG1, ARL8A, ARPC2, ARRB2, ASAH1, ASAP1,
ATG2A, ATP6AP2, ATP6V0B, ATP6V0C, ATP6V0D1, AZU1, B3GNT5, B4GALT5, BASP1, BAZ2A, BCL2A1, BCL6, BIN3, BPI, BRI3, C1orf162, C5AR1, CACUL1, CALM1, CARD19, CD2, CD302, CD48, CD55, CD63,
CDA, CDC42SE1, CEACAM8, CEBPB, CEBPD, CHD7, CHMP2B, CHPT1, CKAP4, CLDND1, CLEC4D, CLEC4E, CLEC7A, CMTM6, CPEB4, CPNE3, CREG1, CRISP3, CRTC2, CSGALNACT2, CSNK1D, CSTA, CTSD, CTSS, CXCL8,
CYBB, CYP4F3, CYRIB, CYSTM1, CYTIP, DEDD2, DEFA4, DENND3, DERL1, DNAAF4, DOK3, DYNLT1, EFHD2, EIF1B, ELANE, EMB, ENPP4, EREG, ERO1A, ERP44, EVI2B, FAM91A1, FBXO33, FCER1G, FCN1,
FGR, FKBP5, FMNL1, FOXN2, FOXO3, FPR1, FUT4, G0S2, GABARAPL1, GABARAPL3, GCA, GFOD1, GGNBP2, GNAI2, GPI, GPR160, GPR27, GPSM3, GRK2, GRK6, GRN, GSN, GTPBP1, GUSB, GYG1,
HECA, HIF1A, HNRNPL, IFI30, IFNGR1, IFNGR2, IL10RA, IL17RA, IL18RAP, IL1R2, IQSEC1, IRAK3, IRF8, IRS2, ITGAM, ITGB2, ITPRIP, IVNS1ABP, JDP2, JMJD6, KLF13, LAPTM5, LCN2, LGALS3, LILRA2,
LITAF, LTF, LYN, LYZ, MAFG, MAP2K1, MAP2K3, MAP3K2, MAP3K3, MAPK14, MAPKAPK2, MBD2, MCEMP1, MCL1, MFN2, MINK1, MIR22HG, MKNK2, MKRN1, MMP8, MMP9, MNDA, MPO, MSRB1, MTF1,
MTMR14, MTMR3, MXD1, MYH9, MYO1F, NAMPT, NAMPTP1, NCF1, NCF2, NEAT1, NECAP1, NFIL3, NKG7, NPTN, NR4A2, OGA, OGFRL1, ORM2, OSBPL2, PAFAH1B1, PARP8, PCGF5, PELI1, PER1, PFKFB3,
PHC2, PHF1, PIK3IP1, PIK3R1, PIK3R5, PIP4P1, PLAUR, PLBD1, PLP2, PLSCR1, PNPLA2, PPP1CB, PPP2R5A, PPP3CA, PPP4R3A, PPP6C, PRDM2, PROK2, PSTPIP2, PTAFR, PTPRE, PTX3, PXN, QKI, R3HDM4,
RAB18, RAB1A, RAB27A, RAB31, RAB5IF, RAF1, RAP1A, RASSF2, RBPJ, RELT, RFLNB, RGCC, RGS2, RHOG, RHOQ, RILPL2, RIOK3, RIPK2, RNF144B, RNF149, ROCK1, RPS11, RSRC2, S100A12, S100A6,
S100P, SAMSN1, SAT1, SCPEP1, SDCBP, SEC14L1, SEC62, SERINC1, SERPINA1, SESN1, SLA, SLC15A4, SLPI, SMAP2, SMCHD1, SNX18, SNX2, SNX3, SOD2, SORT1, SP100, SPTLC2, SQSTM1, SRGN, STK17B,
STK4, STOM, STXBP2, SYAP1, SYNJ1, TACC1, TBK1, TCIRG1, TFE3, TGFB1, THBS1, THEMIS2, TIMP2, TLR2, TNFRSF1B, TOB1, TOR1AIP1, TOR1AIP2, TP53INP2, TPD52L2, TPM3, TREM1, TSPO, TUBA4A, TXNIP,
TYROBP, TYSND1, UBE2A, UBE2B, UBE2D1, UBE2D3, UGCG, ULK1, UPP1, USP15, USP3, USP8, VAMP3, VASP, VSIR, WDR26, WTAP, YOD1, YPEL2, YPEL3, YPEL5, ZBTB43, ZBTB7A, ZDHHC7, ZFP36,
ZNF281, ZYX

Study: PMID:20418243
Link: http://genesigdb.org/genesigdb/signaturedetail.jsp?signatureId=20418243-SuppTable1a
